# NOTO (notochord homeobox)

Organism: Homo sapiens
Source: ChEA3 tissue library, pancreas
Content: genes co-expressed with the factor in samples of this tissue

Co-expressed genes (300):
NR1I3, AL354828.1, RP11-390M11.1, RP11-290O12.1, SLC19A4P, USP9YP3, CA6, RP11-310N16.1, FTLP10, AC005176.2, XXBAC-BCX105G6.12, RP11-465N4.2, FIMP1, TSGA13, RBMY2FP, CRIPTO3, RPL3P13, ATP1B4, RPL21P50, RP11-124D2.7, RPL21P132, POTEM, OR7E43P, PNLIPP1, PRR13P5,
RP11-339B9.1, CTD-2182N23.1, AL360294.1, RP11-570G20.1, RPL13AP, AC074019.2, NDUFS5P2, RP11-360O19.5, AC019109.1, VWC2, RP11-165H4.2, GPR12, KB-1582A10.1, SLIRP-OT1, RPL13P6, DYNLRB2, RPL17P49, RP11-254G11.1, AC105339.1, RP11-466F5.6, RPL5P8, MTCO1P25, RP11-401E9.3, RP11-5O23.1, RP5-1068B5.1,
AC136612.1, TOMM20L, RPLP1P13, B3GNT4, CTD-2014N11.1, RP11-820K3.2, OR7E47P, RPL29P28, AP000797.2, CIBAR1P2, RPL12P26, VENTXP4, RP11-234N17.1, RPL13P, CHRNE, RP11-983G14.3, RP11-624L12.1, RPL34P1, EIF3EP2, UNGP1, RP11-793K1.1, TVP23BP1, LRRN4CL, OLAH, RP11-151H2.3,
MAGEB10, RBMX2P3, VDAC1P4, OTUD6A, RP11-77H9.1, USP29, RP11-330C7.3, RP11-1348G14.1, SLC5A2, RP11-730A19.7, KRTAP9-6, RP11-439A17.5, AC013267.1, GJA9, RP5-1136G2.1, RPSAP27, RP11-366I13.3, RP4-612C19.1, C16orf95, FAM227B, RPL17P40, WASHC2EP, ELOCP31, RP11-1042B17.2, RP11-429A20.2,
RNASEK-C17orf49, RP11-277B15.1, DOCK8-AS1, HSPE1P10, AC007389.2, COX4I1P1, RP11-333A23.2, SUGT1P3, C10orf143, BGLAP, GAPDHP72, AC012454.4, C1orf141, HSPE1P1, RPL11P5, TREH, RP11-266L9.1, RP5-837I24.5, MTND2P12, RPL12P33, RP11-7F17.1, RP5-1118D24.2, RPS15AP40, RP11-119H12.1, RIIAD1,
RPL5P15, TAT, FLG2, RPL12P8, RP11-87C12.2, CATSPERH, RP4-575N6.2, RPL23AP16, HYPK, OR51N1P, BMS1P15, BNIP3P37, RP11-203F10.6, RPL21P23, RPS26P56, SNX22, RP11-306I1.1, RP11-435I10.4, ADRA1A, RP11-227H15.7, RP11-487I5.4, RP11-567M21.3, EIF4A1P3, SCGB1D2, RPS15AP17,
RP11-2G17.1, RP4-612B18.1, RP11-67P15.1, CDIPTOSP, RP11-591L14.1, USP9YP4, ASB18, RPEL1, CTD-2086L14.1, RPS7P2, RP11-368N21.1, RP11-108B14.4, MESP1, RP11-140L24.3, RPS23P6, RPL17P45, AC068044.1, RP11-506B6.7, AC129778.2, CH17-60O17.11, IGHVII-44-2D, GRPEL2P2, RPL12P32, DAND5, CCDC28B,
RP11-113K21.1, AC007906.1, RP11-16E18.1, FSD2, NRL, RP11-231P20.2, SAA3P, RP11-389O22.5, RP11-97O12.3, OR5BT1P, NACAP7, RP11-81A22.5, RPL7P54, TMA16P2, RPL27AP, LINC03042, AC025750.5, RP1-196A12.1, YPEL5P2, RP11-718B12.5, AQP11, AC104634.3, RP11-195C7.2, RPL13P2, OR4F13P,
MED28P8, OR52N3P, MS4A13, RPL21P112, RFESDP1, AP002381.2, RP1-144C9.2, TERB2, RP11-69M1.4, RP3-348I23.3, RP11-468E2.2, RP11-115M14.1, RP11-244J10.1, H3-5, RP1-140K8.2, RP1-228H13.2, RP11-294O2.1, RP11-382D8.5, COX8C, RP11-234B24.5, OR7E111P, RP11-1016B18.1, CTD-2014B16.2, RPL12P6, RPS12P2,
FAUP1, RPS2P52, RP11-214K3.25, UBE2Q2P16, HSPB2-C11orf52, OR10AE3P, RP11-266I3.1, CFAP68, RP1-303A1.1, CTD-2410N18.1, RPL21P116, SMIM1, EIF4A1P13, OR7E23P, RPL12P27, RP11-691N7.6, PCDH11Y, P2RX5-TAX1BP3, RPL13AP3, C2orf80, CKAP2P1, RPL23AP8, RPS7P3, HSPE1P2, OR7E37P,
RP11-363H12.1, RP11-325E5.4, PRR23C, RPL17P43, CBX3P8, CIR1P3, RPS15AP24, RP11-23E10.4, RP11-692M12.5, RP11-609L23.2, RPL27AP8, MTND5P23, EXD1, RP11-809H16.3, RP11-270L13.1, AC017079.4, RP11-160H12.3, RP11-1099M24.7, RP1-290I10.2, SLC25A21, AC096649.1, RPS24P16, CTD-2515H24.1, RP11-112J1.1, RPL23AP17,
FHP1, RP11-597K23.1, UBE2L5, FAM161B, OR51E2, RPL34P23, RP11-700P18.2, IGBP1P1, AL928654.7, AC110926.4, DUTP5, RPS2P24, RP5-1106E3.1, AP000797.1, MRLN, OR7E106P, GS1-388B5.4, AC009967.3, NDST4, CTD-2028E8.1, RP11-359H3.1, GTF3AP6, RP11-401F2.2, CTD-2290C23.2, PIWIL3
